SIX5 (SIX homeobox 5)
Homo sapiens, ChEA3 tissue library, liver

Content: genes co-expressed with the factor in samples of this tissue

Co-expressed genes (300):
ZSWIM9, SLC4A2, ZNF316, CAPN15, ZSWIM8, E4F1, VPS51, ZNF219, PTPN23, NEURL4, ZNF865, NAA60, WDR24, MAZ, TEPSIN, EDC4, IRF2BP1, CROCC, BTBD2, ZNF205, ZBTB45, WDR81, EEF1D, SCAF1, PPP1R37,
WIZ, ZNF598, LZTR1, POLRMT, NR2F6, FBXL19, ADCY6, ZFP41, PELI3, BICRA, FOXP4, MAP3K11, RP11-514P8.6, INTS1, SCRIB, ABCD1, ZNF768, BAG6, MAP3K10, SPNS1, ATXN2L, SLC12A9, ANAPC2, MNT, PRPF31,
TMEM259, CENPB, CLCN7, SLC38A10, LMF2, FAAP100, CPSF1, ANO8, MBD3, ZNF579, ZNF787, ZNF444, CEP131, CACTIN, CIC, TNRC18, HDAC10, CC2D1A, GRAMD1A, RPS6KB2, HSF1, ZFTA, FBRSL1, ZNF282, CFAP410,
TBC1D3B, LBX2, MTA1, PIAS4, PPP1R12C, CRTC1, MIB2, ATP13A1, MAP2K7, LRP3, LZTS2, KIAA1614, ZDHHC8, MTX1, FASTK, SETD1A, ZNF358, BAHD1, MROH1, SORBS3, RP11-106M3.2, AP000347.4, EHMT2, AP5Z1, AMPD2,
CASKIN2, KLC2, ZFTRAF1, ESS2, PLEKHM2, RAB43, FRS3, TIGD5, PCBP1, DVL1, TMEM191B, OPLAH, TSC2, FLRT1, RBM10, PTOV1, ZBTB45P2, SH2B1, RING1, PACS2, DNASE1L2, TRIOBP, GOLGA2, SKOR1, RP11-291L22.9,
PCNX3, SELENON, MEN1, SLC26A11, PYGO2, OBSL1, LEMD2, OGFR, JMJD8, EPS8L2, APC2, CARD10, XAB2, SACK1H, TAOK2, GLIS2, RNF26, BRF1, UCKL1, ERF, FURIN, PHLDB3, ZNF628, DHX34, PICK1,
ZBTB7B, SOX13, PAK4, PPP1R9B, SMO, GOLGA2P7, PLOD3, GPAA1, CELF6, NELFB, CNOT3, U2AF2, TSPEAR, GGA1, HDAC5, EPN1, LTBP3, MARK4, ZBTB22, SART1, GPR137, RPTOR, RP11-435F17.3, FGFRL1, SH3BP5L,
OGFOD2, SSPOP, CHERP, MDC1, SGSM2, CAMSAP3, MANEAL, ESRRA, RPAP1, TESK1, ALX3, TELO2, RIPOR1, SAMD4B, DGCR2, FBXL6, ABHD8, GAA, MGRN1, ENTREP3, RNF126, ZNF337, PCED1A, RTN4RL2, SYMPK,
NFKBIL1, TJAP1, RP11-141C7.2, GTPBP6, CORO1B, FIZ1, GPS2, AKT1S1, DENND2B, GAPDHS, C6orf47, MYPOP, GFER, CTDNEP1, FAM222A, NCKAP5L, PLA2G6, AGT, FGFR4, PCBP4, CERS2, NECAB3, CDC42EP1, RHOT2, CSPG4P10,
MOGS, KIF1C, TOM1, DEF8, ZBTB45P1, MAP2K2, FBXO46, ZNF512B, TOMM40, AP2A2, RP11-250H24.2, ASB16, MAPK8IP1, ATF6B, CCDC9, RNF208, DENND4B, MED15, MBLAC1, GPS1, SBF1, MAU2, GIGYF1, OS9, CAMTA2,
EGLN2, CRTC2, SLC9A3, DVL3, VEGFB, MED16, ZNF629, PPP1R16A, CTDSP1, PKD1P6, AJM1, ZBTB46, DCAF15, JRK, RNF31, SLC12A5, BRAT1, ALDH16A1, TFE3, AGAP3, STRN4, RHOBTB2, AMDHD2, AP1B1, CLK2,
SEMA4C, PRMT2IP, MORC2, BCL7C, CCDC154, LSM14B, SH3GL1P3, USF2, ARHGDIA, FLYWCH1, SKIC2, GAK, GSK3A, CNOT12, PRKCSH, TRIM17, INTS3, PKD1, PAGR1, ACAP3, MINK1, SIRT6, SNAPC4, ATXN7L3, CAPN10
